TDRD12 (Homo sapiens): relations recorded in curated interaction databases

TDRD12 interacts with RPN1 (IntAct/BioGRID) [PMID 30021884]; TP53 (IntAct) [PMID 22653443].